# GPBP1 (GC-rich promoter binding protein 1)

Organism: Homo sapiens
Source: ChEA3 tissue library, osteoblast
Content: genes co-expressed with the factor in samples of this tissue

Co-expressed genes (300):
MATR3, ICE2, KRR1, CEP95, MBTD1, ELF2, PPP4R3B, PGAP1, FAM135A, UBTD2, UBXN7, ZNF33A, ZFYVE16, CCNI, RBSN, PAXBP1, PEX1, ZNF197, METTL14, SP3, CGGBP1, ETAA1, MYLIP, RBM26, PPM1A,
ZNF354C, SMAD5, CEP68, THOC1, KIAA1143, MYNN, MARCHF7, FCHO2, CNOT6L, CAPN7, RFX3, MTX3, SPAST, SCCPDH, IFT80, OTULIN, PHIP, SPTLC3, BMI1, MKLN1, ARHGAP28, AASDHPPT, YY1, SESN3, SNRNP48,
ZNF181, PRKD3, ELK4, SMAD4, VAPA, ZFAND4, EFCAB7, RPS6KB1, CUL3, WDR35, POT1, PMS1, NAB1, GAB1, CLPX, PPP4R2, TTBK2, DCUN1D1, CDK5RAP2, POLR2M, CDK14, SIRT1, ZNF559, SLC38A2, FAM76B,
UBXN4, ARHGAP5, FNTA, ZBTB44, SP4, ZNF655, FMR1, SEPSECS, RCHY1, NHLRC2, SAXO6, BIVM, ANGEL2, RMND5A, TUT4, SAV1, EPC2, VPS54, PPP4R3A, BMPR1A, RCBTB2, RP11-1042B17.2, RP11-437B10.1, FBXO3, SMCHD1,
ZNF721, BEND6, DCAF10, TRMT5, TCF12, WDR48, KLHL15, RNF38, SESTD1, CARF, KLHDC2, ZSCAN26, DLG2, NR1D2, FAABTP, DPY19L4, XRN1, ZNF529, UBE2D1, PPP2R5C, ZC3H14, ZNF501, GABPA, VEZF1, LATS1,
JMY, ZNF420, STAG2, DIS3L, CIBAR1, ZBTB35, PDS5A, CENPC, RBMS1, NADK2, C2CD5, APPL1, OR2C3, ARL5A, KCTD3, ZNF441, PCM1, ABCD3, SENP7, ARIH1, ANKHD1, ZNF615, RMP64, ZNF331, BCKDHB,
ZFP90, TPR, RB1CC1, DHX36, NPAT, ZBED5, ANKRD10, RP11-726G1.1, PLCD4, GALNT1, FAT4, DESI2, ARL14EP, REV1, SREK1, THAP12, FAM117B, RIMS3, FBXW2, USP25, ZNF624, UTP23, EBF3, IFT74, GCFC2,
ZBTB37, PLCL1, MID1, GTF2I, MOB1A, SLC30A1, CAND1, ZNF664, ANKRD18EP, ASNSD1, TTC33, SIKE1, SERAC1, ZNF280D, SETBP1, XPO1, PHF10, SAP30L, TBC1D15, PDS5B, FGF7, TMEM106B, ZNF227, EPC1, SCAF8,
S100PBP, KCNIP4, PTPRG, IFT38, ZNF37A, ZNF638, TIA1, AMY2B, CEP44, ODR4, ULK2, RBL2, SPIN1, RALGAPA1, THUMPD1, DCP2, CASD1, APPBP2, NAA30, ARL5B, SIX4, TRIM4, MFSD8, ZFP14, GTF2IRD2B,
RNF139, AGBL3, FGF18, MIER1, RP11-1023L17.1, PCDH12, LRRC37BP1, MDFIC, NEK1, SLC35A5, NIPBL, SLC5A9, MAP3K2, ADD3, TRABD2B, ATF2, PMPCB, PLXNA4, RYBP, CAMK1D, KIF28P, ZNF510, PDIK1L, ALG10B, PLPP3,
SIAH1, RCOR3, RP11-848P1.9, OXR1, ARHGEF12, DPP8, TTC19, ZNF436, TOR1AIP1, FLRT3, PAPOLA, SENP6, RAD23B, RAB33B, NFATC3, DENND6A, NAPEPLD, QKI, AMZ2P1, PTPN4, PGGT1B, AFTPH, NFIB, ZNF254, ZSCAN23,
ZNF619, ZKSCAN8, ZBTB26, AUTS2, SCAF11, ZMYM5, IGFBP5, PRKAR1A, TMEM64, LANCL1, ATG4C, NAA16, LEPR, ABHD18, BNIP2, AGFG1, ECM2, SOS2, LDHAL6A, SLK, SLC35A1, SLC25A36, ZBTB10, NKTR, FAM120C
